Organism: Mus musculus
Source: Rat Genome Database disease ontology annotations
Evidence codes: IAGP association of genotype and phenotype; IMP mutant phenotype; ISO sequence orthology

Genes annotated directly (7):
- Bcor (BCL6 interacting corepressor): ISO from ClinVar
- Elp4 (elongator acetyltransferase complex subunit 4): ISO from CTD
- Glis3 (GLIS family zinc finger 3): ISO from ClinVar PMID:25741868
- Kif21a (kinesin family member 21A): ISO from ClinVar PMID:26893459
- Pax6 (paired box 6): IAGP PMID:16303964; IMP PMID:16080917; ISO from ClinVar PMID:10887930; 6 more | susceptibility, ISO PMID:20664694; ISO PMID:22171157; ISO PMID:22815628; 1 more
- Trim44 (tripartite motif-containing 44): ISO from CTD
- Wt1 (WT1 transcription factor): ISO from CTD

Further genes annotated to more specific terms (1):
- Itpr1 (inositol 1,4,5-trisphosphate receptor 1)

Disease: aniridia
An iris disease that is characterized by a complete or partial absence of the colored part of the eye.
Identifier: DOID:12271
Synonyms: absent iris; AN; aplasia of iris; congenital aniridia; irideremia; isolated aniridia
Parent terms: is a iris disease; is a Hereditary Eye Diseases; is a Eye Abnormalities
Child terms with annotated genes: aniridia 1 (3); Gillespie syndrome (2); WAGR syndrome (3); Aniridia 3 (1); Aniridia 2 (1)
